Gene set: ap1
Species: Homo sapiens
Database: Harmonizome dataset GeneRIF Biological Term Annotations
Set type: biological term
Association: gene-biological term associations from literature-supported statements describing functions of genes
Measurement: association by literature curation

Genes (438):
ABCB1, ABL1, AFTPH, AGAP2, AGER, AGTR1, AHSG, AKR1B1, AKR1B10, AKT1, AKT2, AKT3, ALAS1, ANGPT1, ANGPT2, AP1AR, AP1M1, AP1S2, AP3B1, AP3D1, APOH, AREG, ARF1, ARFGEF1, ARFGEF2,
ATF1, ATF2, ATM, ATP7A, BAK1, BATF, BATF2, BCL2, BCL6, BIRC5, BMAL1, BMP2, BMP7, BRCA1, CAMP, CAPNS1, CASP14, CCL15, CCL2, CCL20, CCL4, CCL5, CCL7, CCN1, CCN2,
CCN3, CCNB1, CCND1, CCNE1, CCR2, CCR7, CD14, CD226, CD274, CD38, CD4, CD44, CD80, CD86, CD99, CDK4, CDKN1A, CDKN1B, CDKN2A, CEBPA, CEBPB, CEBPG, CFLAR, CFTR, CLDN2,
CLINT1, CLN3, CLOCK, CLTC, CMTM2, COL1A1, COPS5, CORO7, CREB1, CREBBP, CREM, CRYM, CSF1, CSF1R, CSF2, CSK, CX3CL1, CX3CR1, CXCL12, CXCL14, CXCL6, CXCL8, CXCR6, CYBA, CYP19A1,
CYP2C9, CYP2J2, DDIT3, DEFB103A, DEFB4A, DIO3, DLG1, E2F1, EDN1, EDNRB, EGF, EGFR, EGR1, ELANE, ELK1, ENPP2, EPCAM, EPHX2, ERBB2, ERG, ESR1, ESRRA, ETS1, ETV4, EZR,
F2, F3, FAM170A, FANK1, FASLG, FGF2, FGFR1, FN1, FOLR2, FOS, FOSB, FOSL1, FOSL2, FOXK2, GADD45A, GAP43, GAS6, GATA3, GCC2, GCLC, GDF15, GFAP, GGA1, GGA2, GGA3,
GJA1, GNAI1, GNAS, GP1BA, GPS1, GPS2, HAMP, HDAC1, HDAC3, HGF, HIF1A, HMGB1, HRH4, HSD3B2, IBSP, ICAM1, ID1, IFNB1, IFNG, IFNL2, IGF1, IGF1R, IKBKB, IL10, IL11,
IL17A, IL18, IL1B, IL2, IL24, IL31, IL4, IL5, IL6, IL9, INHBA, INS, INSR, IRAK1, IRS1, ITGA3, ITGA5, ITGB1, ITGB8, ITPK1, IVL, JDP2, JUN, JUNB, JUND,
KAT2B, KIF13A, KLRK1, KRAS, LAMA1, LAMA3, LEF1, LGALS3, LILRB1, LMNA, LNX1, LTBR, LY6K, M6PR, MAP2K1, MAP2K2, MAP2K4, MAP3K1, MAP3K11, MAP3K20, MAP3K5, MAP3K7, MAP3K8, MAPK1, MAPK12,
MAPK14, MAPK3, MAPK8, MAPK8IP1, MAPK9, MAT2A, MAZ, MC2R, MED29, MEN1, MIF, MIR101-2, MIR146A, MIR155, MIR195, MISO1, MMP1, MMP13, MMP2, MMP3, MMP7, MMP9, MST1, MST1R, MT2A,
MUC2, MUC5AC, MYC, MYCN, MYD88, MYLK, NAMPT, NCF1, NCF2, NCOA3, NCOR1, NDRG2, NELFB, NFATC2, NFATC3, NFIC, NFIX, NFKB1, NFKB2, NGFR, NLRC5, NOS2, NOS3, NOTCH1, NOX1,
NPC2, NR1H2, NR1H3, NR2C2, NR2F1, NR3C1, NR5A1, NR5A2, NRF1, NTRK1, NTRK3, NUCLEOLIN, OSM, P2RX7, PAX2, PDCD4, PDGFA, PDPN, PER1, PI3, PI4K2A, PIK3CA, PIK3CG, PIN1, PKD1,
PLA2G4A, PLAT, PLAU, PLAUR, PLCD4, PLEKHO1, PLK3, PML, POLR3B, PPARD, PPARG, PPP1CA, PRDM1, PRKCA, PRL, PROC, PTEN, PTGDS, PTGS1, PTGS2, PTHLH, PTN, PTPN11, PTPN6, RAC1,
RALA, RAPGEF3, RARA, RARB, RASSF1, RBPMS, RELA, RELB, RETN, RHOA, RHOB, RHOC, RIPK1, RNF187, RXRA, S100P, SAMD4B, SELE, SELL, SELP, SERPINA3, SERPINB5, SERPINE1, SIRT1, SIRT3,
SIRT6, SLC10A2, SLC46A1, SLC47A1, SLC4A1, SLC4A2, SLC7A11, SMAD3, SMAD4, SMAD7, SMARCA4, SNAI2, SNCG, SOCS3, SOD1, SP1, SP3, SPATA12, SPP1, SRC, SRXN1, STAR, STAT1, STAT3, STIM1,
SUMO1, SUMO2, SUMO3, SYK, SYNRG, TAB1, TAB2, TAF4B, TAF7, TBP, TCF7L2, TCL1A, TERT, TFAP2A, TFF1, TGFB1, TGFBR2, TGM2, THBS1, TIMP1, TIMP2, TLR4, TMEM8B, TMPRSS4, TMSB4X,
TNF, TNFRSF11A, TNFRSF1A, TNFRSF8, TNFSF10, TP53, TP73, TPPP, TRAF2, TRAF3, TRAF5, TRAF6, TRAF7, TRPM6, TTC5, TWIST1, TXN, TXNRD1, UTRN, VANGL1, VCAM1, VCAN, VEGFA, WDR26, WNK4,
XIAP, XYLT1, YBX1, ZCCHC12, ZCRB1, ZNF12, ZNF383, ZNF394, ZNF415, ZNF425, ZNF446, ZNF552, ZSCAN16
